# MP:0010571 shortened ST segment

Organism: Mus musculus
Source: Enrichr library MGI Mammalian Phenotype 2017
Set type: genes associated with a phenotype

Genes (9):
Nkx2-5, Pacsin2, Pitx3, Pja2, Rrad, Sorbs2, Tmem256, Trip13, Vsig8
